Organism: Homo sapiens
Source: Human Protein Atlas

Genes (33):
ANOS1, CHD7, CPE, DMXL2, DUSP6, FEZF1, FGF17, FGF8, FGFR1, FLRT3, FSHB, GNRH1, GNRHR, HS6ST1, IL17RD, KISS1, KISS1R, LHB, NDNF, NHLH2, NSMF, PNPLA6, PRDM13, PROK2, PROKR2,
RNF216, SEMA3A, SMCHD1, SPRY4, TAC3, TACR3, TCF12, WDR11

Gene class: Hypogonadotropic hypogonadism
